Organism: Drosophila melanogaster
Source: FlyBase phenotype annotations (phenotypic class, or the anatomical structure affected)

Genes whose perturbation gives this phenotype (47):
- abd-A (abdominal A): abd-A<S1> PMID:3929021; abd-A<S2> PMID:3929021; abd-A<HC7JA1-GAL4> PMID:21276241
- Abd-B (Abdominal B): Abd-B<r.hs> PMID:8105875
- arm (armadillo): arm<25B> PMID:7906389
- bcd (bicoid): bcd<+t8> PMID:9118810; bcd<A52-56.Tag:HA> PMID:11923203
- Cdk4 (Cyclin-dependent kinase 4): Cdk4<3> (germline clone, maternal effect) PMID:12586062
- cnc (cap-n-collar): cnc<B.hs> (heat sensitive) PMID:9778513
- CycE (Cyclin E): CycE<hs.PR> (heat sensitive) PMID:10207153
- cype (cyclope): cype<03771> (maternal effect)
- D (Dichaete): D<87> PMID:8951062; D<96> PMID:8951062
- dome (domeless): dome<G0217> (germline clone) PMID:11696329
- dsh (dishevelled): dsh<3> PMID:8288125; dsh<477> PMID:7906389; dsh<477> (germline clone) PMID:7906389
- Dsp1 (Dorsal switch protein 1): Dsp1<1> PMID:9883584
- Egfr (Epidermal growth factor receptor): Egfr<f1> PMID:8406000
- en (engrailed): en<57> PMID:8287799; en<6> PMID:3151689; en<58> PMID:8287799; 1 more
- fs(2)mel2 (female sterile (2) maternal effect lethal 2): fs(2)mel2<1>
- fs(2)mel4 (female sterile (2) maternal effect lethal 4): fs(2)mel4<1> (maternal effect); fs(2)mel4<2> (maternal effect)
- ftz (fushi tarazu): ftz<hs.PS> PMID:4079981; ftz<Δ151-209.αTub84B> PMID:14654217
- gsb (gooseberry): gsb<hs.PBH> (heat sensitive) PMID:8223460; gsb<hs.PBH> (embryonic stage) PMID:7906390
- gsb-n (gooseberry-neuro): gsb-n<hs.P> (embryonic stage) PMID:7906390
- Gug (Grunge): Gug<3L-22-3> (germline clone, maternal effect)
- hh (hedgehog): hh<8> PMID:8287799; hh<3> PMID:8287799; hh<11> PMID:8287799; 1 more
- hop (hopscotch): hop<2> PMID:9784499; hop<2> (germline clone, maternal effect) PMID:12586062; hop<25> (germline clone, maternal effect) PMID:12586062
- hry (hairy): hry<unspecified>; hry<VP16.1-268.hs> PMID:9003784
- Hsc70-4 (Heat shock protein 70 cognate 4): Hsc70-4<54.1> PMID:11274417
- Ino80 (INO80 complex subunit): Ino80<Δ4> PMID:20545766
- Kr (Kruppel): Kr<00895> PMID:8174769
- nanos (nanos): nanos<bcd.3UTR> (maternal effect) PMID:1423595
- nej (nejire): nej<1> PMID:11854460
- nkd (naked cuticle): nkd<2> PMID:8287799
- oc (ocelliless): oc<otd-YH13>
- pck (pickel): pck<EA97> PMID:8510653
- por (porcupine): por<PB16> PMID:7906389
- prd (paired): prd<hs.PL> (embryonic stage) PMID:7906390; prd<unspecified>
- ptc (patched): ptc<4> PMID:8287799; ptc<9> PMID:1653907; ptc<9> PMID:8287799; 2 more
- rho (rhomboid): rho<unspecified> PMID:15084467
- Sce (Sex combs extra): Sce<1> PMID:1806331
- scw (screw): scw<5> PMID:7958918
- sgg (shaggy): sgg<M11> PMID:8107779
- slp1 (sloppy paired 1): slp1<hs.PC> (embryonic stage) PMID:8022780
- slp2 (sloppy paired 2): slp2<hs.PC> (embryonic stage) PMID:8022780
- smo (smoothened): smo<unspecified>
- Stat92E (Signal-transducer and activator of transcription protein at 92E): Stat92E<06346> (germline clone, maternal effect) PMID:12586062; Stat92E<06346> PMID:9784499
- Su(dpp)YE10 (Su(dpp)YE10): Su(dpp)YE10<YE10> PMID:15972466
- tkv (thickveins): tkv<4> (maternal effect) PMID:8044837
- vah: vah<1>
- vcg: vcg<1>
- wg (wingless): wg<l-17> PMID:8287799; wg<l-8> PMID:8287799; wg<hs.PN> PMID:7906389; 1 more

Phenotype: abdominal 4 ventral denticle belt
Any ventral denticle belt (FBbt:00005201) that is part of some abdominal segment 4 (FBbt:00000025).
Identifier: FBbt:00002924
Parent terms: is a abdominal ventral denticle belt; part of larval abdominal segment 4
